# enzyme binding

Organism: Xenopus laevis
Source: Gene Ontology annotations
Aspect: molecular function
Evidence codes: IEA electronic annotation; IPI physical interaction; ISS sequence or structural similarity

Binding to an enzyme, a protein with catalytic activity.

Genes annotated directly (5):
- btg1.S (B-cell translocation gene 1, anti-proliferative S homeolog): enables, ISS
- cirbp.L (cold inducible RNA binding protein L homeolog): enables, ISS
- cirbp.S (cold inducible RNA binding protein S homeolog): enables, IPI with prmt1.S PMID:12466543
- sox10.L (SRY-box 10 L homeolog): enables, IPI with UniProtKB:P63282 PMID:16256735
- vapb.S (VAMP (vesicle-associated membrane protein)-associated protein B and C S homeolog): enables, ISS

Genes annotated directly: enables, IEA (22):
crk.L, crk.S, dis3l.L, kdm1a.L, map2k7.L, map2k7.S, mid1.L, pten.L, pten.S, rasa1.L, rasa1.S, tbc1d12.L, tbc1d12.S, tbc1d14.L, tbc1d14.S, traf3.L, traf3.S, traf4.L, tspan15.L, tspan15.S, tspan33.L, tspan33.S

Further genes annotated to more specific terms (250):
alkal1.L, alkal2.L, alkal2.S, ankrd2.L, ankrd2.S, arpp19.L, arpp19.S, artn.L, artn.S, birc5l.L, birc5l.S, brf1.S, cacul1.L, cacul1.S, cacybp.L, cacybp.S, ccnd2.S, ccny.L, ccny.S, ccnyl1.L, ccnyl1.S, cdc37.S, cdc42.L, cdc42.S, cdc42se1.L,
cdc42se1.S, cdc42se2.L, cdc42se2.S, cdc42se2l.L, cdc42se2l.S, cdkn2d.L, cdkn2d.S, cnppd1.L, cradd.2.S, cse1l.L, cse1l.S, cul1.L, cul1.S, cul2.L, cul2.S, cul3.L, cul3.S, cul4a.L, cul4a.S, cul4b.S, cul5.L, cul5.S, cul9.L, cyfip1.L, cyfip2.S,
cyria.L, cyria.S, cyrib.L, daam1.L, daam1.S, daam2.S, dennd5a.S, dennd5b.L, dhx9.L, diaph1.L, diaph2.L, diaph3.L, dlg1.L, dlg1.S, dlg3.L, dlg4.S, dnaja3.L, dnaja3.S, dnajc10.L, dnajc10.S, dok7.L, dok7.S, drc4.S, dusp22.L, dusp22.S,
dusp22a.L, dvl1.L, ensa.S, erlin2.L, erlin2.S, evi5.L, evi5l.L, exph5.S, fbxo7.L, fbxo7.S, fmnl1.L, fmnl2.L, fmnl3.S, foxo3.L, fzd4.S, gclm.L, gdnf.L, gdnf.S, gga1.L, gga1.S, gga3.S, gtf2b.L, hace1.L, incenp.L, incenp.S,
inf2.L, inf2.S, ipo11.S, ipo13.L, ipo13.S, ipo4.L, ipo5.L, ipo5.S, ipo7.L, ipo7.S, ipo8.L, ipo9.L, ipo9.S, iqgap1.L, iqgap1.S, jakmip1.L, jakmip2.L, jakmip2.S, jakmip3.L, jakmip3.S, kif11.S, kpnb1.S, lsm14a.L, lsm14a.S, map3k10.L,
map3k7.L, map3k7.S, mastl.L, mef2a.L, mst1.S, mtmr3.L, mtmr3.S, mtmr4.L, mtmr4.S, mtus1.L, nek9.L, nlk.2.S, nr3c1.L, nr3c1.S, pabpn1.L, pabpn1.S, paf1.L, pak1.S, pcf11.S, pcif1.L, pcif1.S, phactr4.L, phactr4.S, pkn1.L, pkn2.L,
pkn2.S, pkn3.L, pkn3.S, plce1.L, plk1.S, ppp1r12a.L, ppp1r12a.S, ppp1r12b.L, ppp1r12c.L, ppp1r12c.S, ppp1r36.L, ppp1r3c.L, ppp1r3c.S, ppp6r1.L, ppp6r1.S, ppp6r2.L, ppp6r3.L, ppp6r3.S, prdm4.L, prdm4.S, rab11fip1.L, rab11fip1.S, rab11fip2.L, rab11fip2.S, rab11fip5.L,
rabgap1.S, rabgap1l.L, rabgap1l.S, ralbp1.L, ralbp1.S, rap1gds1.L, rap1gds1.S, rb1cc1.L, rb1cc1.S, rims1.L, rims1.S, rims2.L, rims3.S, rnf138.S, rock1.L, rock1.S, rock2.L, rock2.S, rpap2.L, rph3a.S, rph3al.L, rph3al.S, rprd1b.L, rprd1b.S, rprd2.L,
rprd2.S, rragc.S, rragd.L, rragd.S, rtraf.L, shoc2.S, smyd2.L, smyd2.S, sox9.L, sox9.S, spdya.L, spdyc.L, spdyc.S, spty2d1.S, stat3.2.L, stat3.L, sytl1.L, sytl1.S, sytl2.L, sytl2.S, sytl3.L, sytl4.L, sytl4.S, sytl5.L, sytl5.S,
tcerg1.L, tnpo1.L, tnpo1.S, tnpo2.L, tnpo2.S, topbp1.L, tpr.S, trap1.L, trap1.S, ube2d4.L, ube2w.S, wfs1.L, wnt8a.L, XB5901009.L, xpo1.L, xpo1.S, xpo5.S, xpo6.L, xpo6.S, xpo7.L, xpo7.S, xpot.S, yipf1.L, yipf2.S, znf326.S

Identifier: GO:0019899
Parent terms: is a protein binding
Child terms with annotated genes: protease binding (2); adenylate cyclase binding (1); DEAD/H-box RNA helicase binding (2); kinase binding (74); phosphatase binding (19); glutamate-cysteine ligase catalytic subunit binding (1); ubiquitin-like protein ligase binding (23); ubiquitin-like protein conjugating enzyme binding (2); GTPase binding (108); ATPase binding (3); RNA polymerase binding (19); histone methyltransferase binding (2)
